MYNN (myoneurin)
Homo sapiens, ChEA3 tissue library, ovary

Content: genes co-expressed with the factor in samples of this tissue

Co-expressed genes (300):
PDCD10, DCUN1D1, PCNP, FASTKD2, FAM204A, SDHD, MOB4, PPP1CB, NCK1, MIER1, SUMO1, MRPL47, GORAB, TRMT10C, DNAJC19, CDC42, CEP70, COMMD3, AZIN1, FBXO3, ACTL6A, SNX16, MRPL13, MLF1, RNF138,
IKZF5, RBIS, CIBAR1, LIN7C, ATP5PB, SKIL, LAMTOR3, TMEM230, NMD3, ASNSD1, COXFA4, SRP9, RPS27, HIKESHI, FOXN2, SPCS1, SINHCAF, HIBCH, CRIPT, TMEM59, MAT2B, CALM2, SMU1, TMEM50B, CACUL1,
CFAP36, PIGC, PPA1, LMBRD1, MRPL42, ATP6V1G1, ARL14EP, ARFIP1, RBM7, API5, TMEM267, ATRAID, CLDND1, SUCLG1, ALG6, POLR2K, DRAM2, ARPC5, ZMPSTE24, ZNF148, HBP1, MMADHC, GPN1, ILF2, C14orf119,
PRELID3B, STXBP3, CEP20, CAPZA2, ATP5PO, LAMP2, MRPS10, SRSF3, TMEM33, TBL1XR1, UBE2D3, BROX, SLC71A1, SEC22B, MTERF3, ZNF140, CPNE3, TFB2M, ZNF410, UFL1, TMED2, ATG5, SUB1, TRIM59, ZFAND6,
ARMC8, UBE2N, ANKRD49, METTL18, RBBP4, TMEM14A, TGDS, EMC2, SEC22A, GABARAPL2, MAGT1, TXNL1, NDUFB9, KATNBL1, DPY30, COX5B, FPGT, COA6, PSMD10, RNF13, STK17B, SPCS2, HMGB1, MTPAP, ABI1,
CXADR, COQ10B, SELENOF, DCAF13, ATP6AP2, IFT52, TRAF6, PPIL4, UBE2B, ZNF143, EIF4E, NDUFB5, COMMD6, SMIM22, S100A13, C3orf38, CCNC, STMP1, GOLGA7, SKP1, NMI, SRFBP1, MFN1, PLSCR1, CGRRF1,
TMEM128, SLC35A5, MRPL44, EIF3M, HIGD1A, ARF4, NIT2, BCL10, PSMA6, C5orf15, EIF3E, SEC62, RPL35A, SDHAF3, TMEM67, SLC30A7, PLEKHF2, GPBP1L1, ZNF322, YIPF5, WARS2, SF3B1, CEBPZ, PRKRA, WTAP,
COPS5, OST4, ZMYM5, TSPAN6, OSER1, MARCHF7, COPB2, SARNP, GGPS1, ZBTB33, SNX6, LRRC75A, TM4SF1, CNBP, CD164, CCNT2, ASF1A, ZNF639, COMMD2, TIMM8B, MRPS35, CHMP5, GABPA, TBC1D15, COX7A2,
SPTY2D1, MEAF6, PPP2R5C, UQCR10, FAM133B, MRPL50, ATP5F1C, SERP1, PAK1IP1, BLZF1, ARL6IP5, SMIM30, PYURF, ATP5ME, SYPL1, PAFAH1B2, FASTKD1, BRIX1, TMEM14B, RPF2, CPSF3, ZMYM1, ACADM, ADAM17, RIOX2,
CWC15, KBTBD3, PPHLN1, TSTD1, ZNF16, YPEL5, OMA1, AFTPH, NDUFB6, ZFAND1, G2E3, ATP6V0B, SUCLA2, DNAJA1, RAB18, CREB3L4, TBCCD1, DAD1, CNOT9, ERGIC2, COX7A2L, RAD1, PPCS, HOXD8, DPY19L4,
ORC3, CWC22, CREB1, ZDHHC6, RPL15, SLC25A12, RSL1D1, IQCK, FBXL3, NDUFAF5, RAMAC, ZNF644, ARV1, MFSD8, ZNF35, KLK8, ARL1, COPB1, TADA1, H3-3A, ZNF701, UBA3, DDX47, RP11-544M22.13, NBN,
TMEM60, DGUOK, C1GALT1C1, FYTTD1, LRIF1, NDUFB1, YTHDF2, COMMD10, SRSF10, TANK, PSENEN, ITCH, SLC35A1, NDUFA12, PSMG2, VTA1, SDE2, GNL2, SHOC2, UTP11, ZNF420, ACVR2A, TMEM126A, NDUFA9, CGGBP1
